Organism: Pseudomonas aeruginosa PAO1
Source: Gene Ontology annotations
Aspect: molecular function
Evidence codes: IEA electronic annotation

Genes annotated directly (2):
- PA3308 (RNA polymerase-associated protein RapA): enables, IEA
- PA4841 (hypothetical protein): enables, IEA

Further genes annotated to more specific terms (211):
PA2341, wzt, PA2857, PA1386, PA0954, ffh, PA2707, PA1527, htpG, clpX, ftsY, modC, PA0168, PA0686, PA3514, nosF, clpB, PA1662, PA5074, PA2408, PA3728, PA1429, PA2812, PA2875, rbsA,
PA0935, PA4322, pilT, PA1113, PA3838, mgtA, PA0387, braF, braG, PA0428, PA0787, aspP, rppH, PA3219, PA4706, PA3937, PA3272, ftsZ, fusA2, PA1697, PA5503, PA0779, hisI, mutL, PA4910,
PA2613, xcpR, PA4909, nirQ, PA3481, surE, rhl, ccmA, ppx, PA0459, PA2725, PA4506, PA2308, PA4282, PA4064, PA5376, PA2987, PA5252, PA3212, PA4358, PA3961, PA0716, dut, PA3891, cysN,
uvrB, kdpB, msbA, PA1792, uvrD, PA5176, obg, PA3754, PA3447, znuC, recB, hisP, PA4862, PA1866, clpA, priA, selB, pvdT, PA4456, apaH, PA4594, PA2350, ftsH, pilB, infB,
PA3538, hscA, secA, PA3019, PA4539, ppa, PA5152, PA3187, hisE, recD, spuF, PA0603, PA0184, PA2353, potA2, PA2294, PA2942, pvdE, clpV1, lon, tadZ, PA3672, PA2912, PA3254, PA2840,
aotP, minD, lepA, PA1256, PA1823, PA2061, PA4461, PA5094, PA0136, PA3755, PA4222, PA2435, ruvB, fleN, PA3690, PA4438, PA4478, PA0326, uvrA, dnaB, rep, PA2371, PA5037, recG, pstB,
PA4943, PA0073, PA3920, PA2677, PA5231, PA4673, PA1807, PA3228, PA4505, fepC, PA4873, PA3442, PA4037, PA3314, PA1759, PA5210, PA2945, PA4192, PA4143, PA3376, PA0657, typA, PA5567, hslU, PA4223,
bacA, PA1068, fliI, PA1425, PA5209, PA1339, ftsE, PA1045, PA0206, PA1964, aprD, ureG, dnaK, tadA, PA4789, PA4861, PA4400, flhF, PA3375, PA2972, tufA, PA0860, PA1549, fusA1, PA3365,
phnC2, cysA, PA3070, PA2329, PA2625, era, hasD, PA4952, PA1876, PA4595, prfC

GO term: hydrolase activity, acting on acid anhydrides
Catalysis of the hydrolysis of any acid anhydride.
Identifier: GO:0016817
Parent terms: is a hydrolase activity
Child terms with annotated genes: hydrolase activity, acting on acid anhydrides, in phosphorus-containing anhydrides (211)
